# renal water absorption (GO:0070295)

Organism: Rattus norvegicus
Source: miEAA, GO Annotations indirect mature

microRNAs (6):
- rno-miR-100-5p
- rno-miR-223-3p
- rno-miR-30a-3p
- rno-miR-383-5p
- rno-miR-99a-5p
- rno-miR-99b-5p
